Organism: Homo sapiens
Source: Harmonizome dataset GeneSigDB Published Gene Signatures
Set type: PubMedID
Association: gene-PubMedID associations by PubMedID of publication reporting gene signature
Measurement: association by data aggregation

Genes (47):
- ELAVL1 (ELAV like RNA binding protein 1)
- RGS16 (regulator of G protein signaling 16)
- BST2 (bone marrow stromal cell antigen 2)
- ZNF410 (zinc finger protein 410)
- RAC1 (Rac family small GTPase 1)
- CAMK1 (calcium/calmodulin dependent protein kinase I)
- XPC (XPC complex subunit, DNA damage recognition and repair factor)
- TPX2 (TPX2 microtubule nucleation factor)
- POLH (DNA polymerase eta)
- CDKN1A (cyclin dependent kinase inhibitor 1A)
- SF1 (splicing factor 1)
- UBR1 (ubiquitin protein ligase E3 component n-recognin 1)
- CD53 (CD53 molecule)
- XBP1 (X-box binding protein 1)
- UBE2G1 (ubiquitin conjugating enzyme E2 G1)
- SIAH2 (siah E3 ubiquitin protein ligase 2)
- CCNB2 (cyclin B2)
- FDXR (ferredoxin reductase)
- PPM1D (protein phosphatase, Mg2+/Mn2+ dependent 1D)
- LAPTM4A (lysosomal protein transmembrane 4 alpha)
- BBC3 (BCL2 binding component 3)
- PLK1 (polo like kinase 1)
- CD37 (CD37 molecule)
- FKBP4 (FKBP prolyl isomerase 4)
- EIF4G2 (eukaryotic translation initiation factor 4 gamma 2)
- SSR2 (signal sequence receptor subunit 2)
- CENPA (centromere protein A)
- TNFSF9 (TNF superfamily member 9)
- ANKFY1 (ankyrin repeat and FYVE domain containing 1)
- MRPS17 (mitochondrial ribosomal protein S17)
- TIMM10 (translocase of inner mitochondrial membrane 10)
- CDC25B (cell division cycle 25B)
- DCTN2 (dynactin subunit 2)
- NEDD8 (NEDD8 ubiquitin like modifier)
- PIP5K1A (phosphatidylinositol-4-phosphate 5-kinase type 1 alpha)
- CCNA2 (cyclin A2)
- HDHD5 (haloacid dehalogenase like hydrolase domain containing 5)
- CSNK2A1 (casein kinase 2 alpha 1)
- PPP3CB (protein phosphatase 3 catalytic subunit beta)
- LTA4H (leukotriene A4 hydrolase)
- TM9SF2 (transmembrane 9 superfamily member 2)
- MORF4L2 (mortality factor 4 like 2)
- CX3CL1 (C-X3-C motif chemokine ligand 1)
- H2AZ1 (H2A.Z variant histone 1)
- TM9SF1 (transmembrane 9 superfamily member 1)
- ADAMTS9 (ADAM metallopeptidase with thrombospondin type 1 motif 9)
- ACSL1 (acyl-CoA synthetase long chain family member 1)

Gene list: 16513838-Table1
Study: PMID:16513838
Link: http://genesigdb.org/genesigdb/signaturedetail.jsp?signatureId=16513838-Table1
